Organism: Homo sapiens
Source: Harmonizome dataset DisGeNET Gene-Disease Associations
Set type: disease
Association: gene-disease associations curated from genetic association studies
Measurement: genetic association by data aggregation from genome-wide association and other genetic association studies

Genes (9):
- ABCB1 (ATP binding cassette subfamily B member 1)
- ABO (ABO, alpha 1-3-N-acetylgalactosaminyltransferase and alpha 1-3-galactosyltransferase)
- CCND1 (cyclin D1)
- CDKN2A (cyclin dependent kinase inhibitor 2A)
- CYP1A2 (cytochrome P450 family 1 subfamily A member 2)
- MTR (5-methyltetrahydrofolate-homocysteine methyltransferase)
- NQO1 (NAD(P)H quinone dehydrogenase 1)
- PTEN (phosphatase and tensin homolog)
- TBC1D9 (TBC1 domain family member 9)

Set: Cardiac Carcinoma
Link: https://www.disgenet.org/browser/0/1/0/C1959584
